# congenital myopathy 28

Organism: Caenorhabditis elegans
Source: Alliance of Genome Resources disease annotations
Evidence codes: IEA electronic annotation

A congenital myopathy characterized by exercise intolerance and early fatigue that has material basis in homozygous or compound heterozygous mutation in the 3-hydroxy-3-methylglutaryl-CoA synthase 1 gene on chromosome 5p12.

Associated genes (1):
- hmgs-1 (Hydroxymethylglutaryl-CoA synthase): implicated via orthology, IEA based on HMGCS1 (Hsa)

Identifier: DOID:0061259
Synonyms: congenital myopathy 28 with rigid spine
Parent terms: is a autosomal recessive disease; is a congenital myopathy
